GOBP_SYNAPTIC_SIGNALING
Homo sapiens, MSigDB 2026.2.Hs, GO biological process

synaptic signaling

Exact source: GO:0099536

Members (752):
ABAT ABHD6 ABL1 ABR ACE ACHE ACP1 ACP4 ADAM22 ADAM23 ADCY1 ADCY8 ADGRB1 ADIPOQ ADNP ADORA1 ADORA2A ADORA2B ADORA3 ADRA1A ADRA2A ADRB2 AGER AGRN AKAP5
AKAP7 AKAP9 AKT1 AMPH ANAPC2 ANXA9 AP2B1 APBA1 APBA2 APBA3 APOE APP ARC ARF1 ARHGAP44 ARRB2 ATAD1 ATF4 ATG5 ATP1A2 ATXN3 BACE1 BAIAP2 BAIAP3 BCHE
BCR BDNF BEGAIN BEST1 BGLAP BRAF BRSK1 BSN BTBD9 C1QL1 C1QL2 C1QL3 C1QL4 C1QTNF3 C22orf39 CACNA1A CACNA1B CACNA1E CACNB2 CACNB4 CACNG2 CACNG3 CACNG4 CACNG5 CACNG7
CACNG8 CADM1 CADPS CADPS2 CALB1 CALB2 CALHM2 CALM1 CALM2 CALM3 CAMK2A CAMK2B CAMK2D CAMK2G CAMKV CASK CBLN1 CBLN2 CBLN3 CBLN4 CCL2 CCR2 CD38 CDC20 CDH1
CDH11 CDK5 CDK5R1 CDKL5 CEP89 CFL1 CHAT CHRD CHRFAM7A CHRM1 CHRM2 CHRM3 CHRM4 CHRM5 CHRNA1 CHRNA10 CHRNA2 CHRNA3 CHRNA4 CHRNA5 CHRNA6 CHRNA7 CHRNA9 CHRNB1 CHRNB2
CHRNB3 CHRNB4 CHRND CHRNE CHRNG CLMP CLN3 CNIH2 CNIH3 CNR1 CNR2 CNRIP1 CNTN4 CNTNAP4 COLQ CORT CPEB3 CPLX1 CPLX2 CPLX3 CPLX4 CREB1 CRH CRHBP CRHR1
CRHR2 CSPG5 CTNNB1 CUX2 CX3CL1 CX3CR1 CYFIP1 CYP46A1 DAG1 DAGLA DBH DBN1 DCC DGKE DGKI DKK1 DLG1 DLG2 DLG3 DLG4 DLGAP1 DLGAP2 DLGAP3 DLGAP4 DMD
DNAJC5 DOC2A DOC2B DRD1 DRD2 DRD3 DRD4 DRD5 DTNA DTNB DTNBP1 DVL1 DYSF EEA1 EFNB3 EFR3A EIF2AK4 EIF4A3 EIF4E EIF4EBP2 ELFN1 ELFN2 ELOVL4 EPHA4 EPHA7
EPHB1 EPHB2 EXOC4 EZH2 F2R FAAH FABP5 FAM107A FARP1 FBXL20 FBXO2 FBXO45 FCHSD1 FCHSD2 FER1L5 FGF22 FLOT1 FMR1 FXR1 FXR2 FYN GABARAP GABBR1 GABBR2 GABRA1
GABRA2 GABRA3 GABRA4 GABRA5 GABRA6 GABRB1 GABRB2 GABRB3 GABRD GABRE GABRG1 GABRG2 GABRG3 GABRP GABRQ GABRR1 GABRR2 GABRR3 GAD1 GAD2 GALR3 GDNF GGCX GHRL GHSR
GIPC1 GLRA1 GLRA2 GLRA3 GLRB GNA11 GNA15 GNAI2 GNAO1 GNAQ GNB1 GPER1 GPR151 GPR158 GPR176 GRIA1 GRIA2 GRIA3 GRIA4 GRID1 GRID2 GRIK1 GRIK2 GRIK3 GRIK4
GRIK5 GRIN1 GRIN2A GRIN2B GRIN2C GRIN2D GRIN3A GRIN3B GRK2 GRM1 GRM2 GRM3 GRM4 GRM5 GRM6 GRM7 GRM8 GSK3A GSK3B GUCY1A1 HAP1 HAPLN4 HCRT HCRTR1 HCRTR2
HIP1 HOMER1 HOMER2 HOMER3 HRH1 HRH2 HRH3 HRH4 HSPG2 HTR1A HTR1B HTR1D HTR1E HTR1F HTR2A HTR2B HTR2C HTR4 HTR5A HTR6 HTR7 IGF1 IGSF11 IGSF21 IL1B
IL1RAP IL1RAPL1 INA INS INSYN1 INSYN2A IQSEC1 IQSEC2 ITGB1 ITPR1 JAK2 JPH3 JPH4 KAT2A KCNB1 KCNC4 KCND2 KCND3 KCNIP1 KCNIP2 KCNK2 KCNK3 KCNMB1 KCNMB4 KCNN1
KCNQ2 KCNQ3 KCNQ4 KCTD13 KIF1B KIF5A KIF5B KIT KMO KPNA1 LAMP5 LGI1 LGMN LILRB2 LIN7A LIN7B LIN7C LPAR3 LRFN2 LRP6 LRP8 LRRC4 LRRC4C LRRC7 LRRK2
LY6E LY6G6D LY6H LY6S LYNX1 LYPD1 LZTS1 MAP1A MAP1B MAPK1 MAPK3 MAPK8IP2 MAPK9 MAPT MBP MCTP1 MCTP2 MDGA1 MDGA2 MDM2 MEF2C MET MICU3 MINK1 MIR142
MIR30B MIR320A MIR320B1 MIR320B2 MIR320C1 MIR320C2 MIR320D1 MIR320D2 MIR320E MIR324 MIR337 MIR342 MIR421 MIR433 MIR541 MIR545 MIR95 MME MPP2 MPZ MTMR2 MTNR1B MYCBPAP MYO6 MYOF
NALCN NAPA NAPB NCDN NEFH NEFL NETO1 NEURL1 NEUROD2 NFATC4 NGF NGFR NLGN1 NLGN2 NLGN3 NLGN4X NMU NOG NOS1 NOTCH1 NPAS4 NPBWR1 NPFF NPPA NPR2
NPS NPTN NPTX1 NPTX2 NPY NPY5R NQO1 NR3C1 NRG3 NRGN NRN1 NRXN1 NRXN2 NRXN3 NSG1 NSMF NTF3 NTF4 NTNG1 NTNG2 NTRK1 NTRK2 NTSR1 NXPH1 NXPH2
NXPH3 NXPH4 OMP OPHN1 OPRK1 OPRL1 OPRM1 OSBPL2 OTOF OXT OXTR P2RX1 P2RX2 P2RX3 P2RX4 P2RX5 P2RX6 P2RX7 P2RY1 PACSIN2 PAFAH1B1 PCDH8 PCDHB10 PCDHB11 PCDHB13
PCDHB14 PCDHB16 PCDHB2 PCDHB3 PCDHB4 PCDHB5 PCDHB6 PCDHB9 PCLO PDE7B PDE9A PDLIM4 PDZD11 PENK PFN1 PFN2 PICK1 PIP5K1C PLAT PLCB1 PLCL1 PLCL2 PLK2 PLP1 PLPPR4
PMCH PMCHL2 PMP22 PNKD PNOC PPFIA2 PPFIA3 PPP3CA PPP3CB PPP3R1 PREPL PRKACA PRKAR1A PRKAR1B PRKAR2A PRKAR2B PRKCB PRKCG PRKCZ PRKN PRNP PRR7 PRRT1 PRRT2 PSCA
PTEN PTK2B PTN PTPRD PTPRN2 PTPRS PVALB PXK RAB11A RAB3A RAB3B RAB3GAP1 RAB3GAP2 RAB5A RAB8A RAP1A RAP1B RAP1BL RAPGEF2 RAPSN RARA RASD2 RASGRF1 RASGRF2 RELA
RELN RETN RGS10 RGS14 RGS4 RGS8 RIC3 RIMBP2 RIMS1 RIMS2 RIMS3 RIMS4 RIT2 RNF10 RNF167 RNF216 RPH3A RPH3AL RPS6KA1 RPS6KA2 RPS6KA3 RPS6KB1 RTN4 S100B SCN2B
SCT SCTR SDCBP SEPTIN5 SGCE SGCZ SHANK1 SHANK2 SHANK3 SHISA6 SHISA7 SHISA8 SHISA9 SIPA1L1 SLC12A2 SLC17A6 SLC17A7 SLC17A8 SLC18A2 SLC18A3 SLC1A1 SLC1A2 SLC1A3 SLC1A4 SLC1A6
SLC1A7 SLC24A1 SLC24A2 SLC29A1 SLC30A1 SLC32A1 SLC38A1 SLC38A2 SLC4A10 SLC4A8 SLC5A7 SLC6A1 SLC6A2 SLC6A3 SLC6A4 SLC6A5 SLC6A6 SLC6A9 SLC7A10 SLC8A2 SLC8A3 SLITRK5 SLURP2 SNAP23 SNAP25
SNAP29 SNAP47 SNAPIN SNCA SNCAIP SNCB SNCG SNPH SNTA1 SNTG1 SNX14 SORCS2 SORCS3 SPG11 SQSTM1 SSH1 SST STAC3 STAT3 STAU1 STAU2 STX11 STX19 STX1A STX1B
STX2 STX3 STX4 STXBP1 STXBP2 STXBP3 SV2A SV2B SV2C SYBU SYN1 SYN2 SYN3 SYNGAP1 SYNGR1 SYNGR3 SYNJ1 SYNPO SYP SYPL1 SYT1 SYT10 SYT11 SYT12 SYT13
SYT2 SYT3 SYT4 SYT5 SYT6 SYT7 SYT8 SYT9 TAC1 TACR1 TACR2 TBC1D24 TENM2 TH TMEM108 TMEM25 TNF TNR TOR1A TPRG1L TRIO TRPV1 TSHZ3 TSPOAP1 TYROBP
UBE2I UBE3A UCN UNC119 UNC13A UNC13B UNC13C USP46 USP8 UTS2 VAMP1 VAMP2 VGF VPS18 VPS35 VPS54 WNT3A WNT5A WNT7A YTHDF1 YWHAG YWHAH ZDHHC12 ZDHHC17 ZDHHC2
ZDHHC3 ZMYND8
